# ubiquitin conjugating enzyme binding

Organism: Xenopus laevis
Source: Gene Ontology annotations
Aspect: molecular function
Evidence codes: IPI physical interaction

Binding to a ubiquitin conjugating enzyme, any of the E2 proteins.

Genes annotated directly (2):
- map3k10.L (mitogen-activated protein kinase kinase kinase 10 L homeolog): enables, IPI with UniProtKB:A5PKP9 PMID:18021256
- rnf138.S (ring finger protein 138 S homeolog): enables, IPI with UniProtKB:P61086 PMID:16714285

Identifier: GO:0031624
Parent terms: is a ubiquitin-like protein conjugating enzyme binding
